negative regulation of septation initiation signaling
Candidozyma auris, Gene Ontology annotations

Any process that stops, prevents, or reduces the frequency, rate or extent of septation initiation signaling.

Identifier: GO:0031030
Synonyms: down regulation of septation initiation signaling; down-regulation of septation initiation signaling; downregulation of septation initiation signaling; negative regulation of septation initiation network; negative regulation of septation initiation signalling
Parent terms: is a regulation of septation initiation signaling; is a negative regulation of small GTPase mediated signal transduction
Regulates: negatively regulates septation initiation signaling
Aspect: biological process
Evidence codes: IEA electronic annotation

Genes annotated directly: acts upstream of or within, IEA (5):
- B9J08_001038
- B9J08_000074
- B9J08_000141
- B9J08_003081
- B9J08_001230
